Organism: Mus musculus
Source: MSigDB 2026.2.Mm, GO biological process

Members (20):
Adcy7, Armh4, Atp1a3, Calr, Cdh1, Cdkn1b, Cebpa, Fabp4, Fas, Grin2a, Gsk3a, Id2, Impa2, Myog, Nfatc3, Nfatc4, Pparg, Shh, Slc13a2, Slc13a5

Gene set: GOBP_RESPONSE_TO_LITHIUM_ION
response to lithium ion
Exact source: GO:0010226
